structural constituent of cell wall
Candidozyma auris, Gene Ontology annotations

The action of a molecule that contributes to the structural integrity of a cell wall.

Identifier: GO:0005199
Parent terms: is a structural molecule activity
Aspect: molecular function
Evidence codes: IEA electronic annotation

Genes annotated directly (3):
- CJI97_004666: enables, IEA
- B9J08_003910: enables, IEA
- CJI97_004111: enables, IEA
